Set: PMC4496176-oncotarget-06-8687-s003.xls-breast Down-Regulated-00330 Arginine And Proline Metabolism 34
Species: Homo sapiens
Database: Enrichr library Rummagene signatures
Study: PMC4496176
Set type: gene sets mined from supplementary tables of open-access papers
Resource: https://rummagene.com/

Labelled down (19):
- ZIC1 (Zic family zinc finger 1)
- E4F1 (E4F transcription factor 1)
- SMAD3 (SMAD family member 3)
- TCF4 (transcription factor 4)
- HOXA7 (homeobox A7)
- ZNF628 (zinc finger protein 628)
- FOXP3 (forkhead box P3)
- POU6F1 (POU class 6 homeobox 1)
- CCDC6 (coiled-coil domain containing 6)
- HMX1 (H6 family homeobox 1)
- FOXO1 (forkhead box O1)
- NF1 (neurofibromin 1)
- RREB1 (ras responsive element binding protein 1)
- ETS2 (ETS proto-oncogene 2, transcription factor)
- YY1 (YY1 transcription factor)
- EN1 (engrailed homeobox 1)
- EGR3 (early growth response 3)
- TBP (TATA-box binding protein)
- MAF (MAF bZIP transcription factor)
